Reactive Thrombocytosis
Homo sapiens, Harmonizome dataset DisGeNET Gene-Disease Associations

Link: https://www.disgenet.org/browser/0/1/0/C0457506
Set type: disease
Association: gene-disease associations curated from genetic association studies
Measurement: genetic association by data aggregation from genome-wide association and other genetic association studies

Genes (9):
AR CALR CD177 COX8A CRP IGF1 ITPA JAK2 THPO
